postsynaptic endocytic zone
Macaca mulatta, Gene Ontology annotations

A stably positioned site of clathrin adjacent and physically attached to the postsynaptic specialization, which is the site of endocytosis of post-synaptic proteins.

Identifier: GO:0098843
Parent terms: is a cellular anatomical structure; part of postsynapse
Aspect: cellular component
Evidence codes: IBA biological aspect of ancestor; IEA electronic annotation

Genes annotated directly (4):
- CLTC (clathrin heavy chain): is active in, IEA
- RNF216 (ring finger protein 216): is active in, IBA
- AP2A1 (adaptor related protein complex 2 subunit alpha 1): is active in, IEA
- CALY (calcyon neuron specific vesicular protein): is active in, IEA
